Organism: Candida parapsilosis CDC317
Source: Gene Ontology annotations
Aspect: biological process
Evidence codes: IEA electronic annotation

Genes annotated directly (1):
- RNR1 (ribonucleotide-diphosphate reductase subunit): acts upstream of or within, IEA

GO term: dTTP biosynthetic process
The chemical reactions and pathways resulting in the formation of dTTP, deoxyribosylthymine triphosphate.
Identifier: GO:0006235
Synonyms: dTTP anabolism; dTTP biosynthesis; dTTP formation; dTTP synthesis
Parent terms: is a deoxyribonucleoside triphosphate biosynthetic process; is a pyrimidine deoxyribonucleoside triphosphate biosynthetic process; is a pyrimidine deoxyribonucleotide biosynthetic process; is a dTTP metabolic process
